# PMC6592166-thnov09p4141s4.xlsx-LC502 Up 36 sigGenes log2TE-geneSymbol

Organism: Homo sapiens
Source: Enrichr library Rummagene signatures
Set type: gene sets mined from supplementary tables of open-access papers
Resource: https://rummagene.com/

Labelled up (37):
- AVIL (advillin)
- CDK17 (cyclin dependent kinase 17)
- CTC1 (CST telomere replication complex component 1)
- CYP20A1 (cytochrome P450 family 20 subfamily A member 1)
- CYP3A43 (cytochrome P450 family 3 subfamily A member 43)
- CYP3A5 (cytochrome P450 family 3 subfamily A member 5)
- D2HGDH (D-2-hydroxyglutarate dehydrogenase)
- DAPK2 (death associated protein kinase 2)
- EIF4A1 (eukaryotic translation initiation factor 4A1)
- GABPB2 (GA binding protein transcription factor subunit beta 2)
- GET4 (guided entry of tail-anchored proteins factor 4)
- GFPT2 (glutamine--fructose-6-phosphate transaminase 2)
- INO80E (INO80 complex subunit E)
- ITGA2 (integrin subunit alpha 2)
- LENG8 (leukocyte receptor cluster member 8)
- LIAS (lipoic acid synthetase)
- LIME1 (Lck interacting transmembrane adaptor 1)
- MTMR11 (myotubularin related protein 11)
- MYO15B (myosin XVB)
- OBSCN (obscurin, cytoskeletal calmodulin and titin-interacting RhoGEF)
- OGG1 (8-oxoguanine DNA glycosylase)
- PARVG (parvin gamma)
- PIGG (phosphatidylinositol glycan anchor biosynthesis class G (EMM blood group))
- RAB40A (RAB40A, member RAS oncogene family)
- RAB40AL (RAB40A like)
- RAB40B (RAB40B, member RAS oncogene family)
- RANBP17 (RAN binding protein 17)
- RBPMS (RNA binding protein, mRNA processing factor)
- RPS20 (ribosomal protein S20)
- RPS23 (ribosomal protein S23)
- SLC22A10 (solute carrier family 22 member 10 (gene/pseudogene))
- SLC22A25 (solute carrier family 22 member 25)
- SLC22A9 (solute carrier family 22 member 9)
- SLC35E3 (solute carrier family 35 member E3)
- SLC38A6 (solute carrier family 38 member 6)
- TYW5 (tRNA-yW synthesizing protein 5)
- UBE2M (ubiquitin conjugating enzyme E2 M)

Study: PMC6592166
